Organism: Homo sapiens
Source: ChEA3 tissue library, cervix
Content: genes co-expressed with the factor in samples of this tissue

Co-expressed genes (300):
ZNF530, ZNF304, TIGD7, PHLDA1, MTERF1, MED27, ZNF586, CSNK1A1, CT62, ZNF140, C3orf38, EIF2B2, ZNF649, GARIN4, PLPBP, ZNF776, FHOD3, ERVMER34-1, CALM1, SH3BGRL2, SRA1, UBE2D3, ZNF28, PAX8, BAG5,
ZNF699, ZNF549, MOCS3, NUP54, CCND2, MED6, ZNF625, ABCA17P, MOB1A, ZNF14, RAB18, NALCN, MLLT11, PARP8, LINC00431, CH17-472G23.2, ZNF611, ZNF571, ZNF134, FOXD1, ARL10, RAP1GDS1, ZNF415, ZNF569, ZNF525,
TMEM255B, CDH1, AC010642.2, ZNF702P, LSM1, ANKRD6, RP4-791C19.1, HSD17B3, TMED6, RP11-98D18.7, SYS1, GRIP1, ZNF256, MYL6BP1, MAL2, THRSP, CLCA3P, UBLCP1, ZNF658, MAP9, AREG, FABP5P7, ZNF416, NIP7, GJB6,
CXorf49, CXorf49B, ZNF230, ZNF717, VMA12, KRT18P34, ZNF468, HAS2, RP11-423H2.1, RBM8A, RP11-779O18.2, MRPL35P2, ZNF410, AP000662.9, HMGB1, GID8, ERVK3-1, FLRT2, RP11-22C8.1, PLPPR5, ZNF718, ZNF883, CTSE, CSNK2A1, RP11-745A24.1,
EPHA1, PRKCH, UBE2D2, GJB5, PCDHAC1, MTND1P9, ZNF542P, GLS2, PTHLH, ZNF773, FOXA2, NAV3, TTC5, FTLP8, CERS6, ZMYND19P1, ZNF518B, CTC-454I21.3, ABHD13, TUBB1, CREB1, HOXA1, LLPH, ZNF79, CTCFL,
RP1-128O3.5, GJB2, GUCY1A1, COCH, CCNYL1, ALDH1A3, PABPC1P1, GNPNAT1, RPL31P47, YME1L1, ZNF22, GSTCD, NXPE3, AC006116.27, BMS1P10, MGAT2, RPSAP52, ABTB3, STK24, DOC2GP, RP11-27I1.4, HSPA14, ENTPD3, INPP4B, ANKRD40,
UTP3, RP11-65N13.6, CBLL1, SMOC2, ZNF845, RTCA, EHHADH, GSTP1, TMEM265, SPCS3, GALNT3, RP11-12A20.7, RNF2, HMGA2, LY75-CD302, SCEL, RP11-295P9.2, ANO1, MRPL53P1, RP13-488H8.1, MAOA, C1orf74, PHYHIPL, SEBOX, CCNQ,
ZNF876P, AC012314.19, PMEPA1, MOB4, SLC39A2, CDS1, POLR3F, CTD-2301A4.1, LARP1P1, TBX18, ATP10D, KCTD11, TM2D2, H4C7, COPS8, ANAPC13, KHSRPP1, LRRC8C, RPL36AP15, SYNJ2BP, ZNF658B, ELK3, MTND5P28, BCAP29, EDNRA,
ELAVL2, C1orf116, ARL2BP, AKIRIN2, RNF6, ZNF596, ZNF732, DUSP18, ZNF354C, COMMD2, GNB4, RPS15AP11, TMEM128, PSMC1P9, RPL29P14, RP11-466G12.3, KRT18P31, TEX30, CALHM6, AC242988.1, LIG4, SGMS2, EIF1AD, APOBEC3F, EIF5,
SERPINA5, ZBED8L, NETO1, BLCAP, ZNF85, GPN1, KCNJ18, PLD5, RP11-5P18.1, SYNJ2BP-COX16, BTBD18, RPL23AP7, SLC25A24, CTC-571O20.1, PGAP4, MTRF1L, EHBP1, KLHL5, GRPEL2, CYCS, DQX1, ITGA6, ANKRD20A1, PSPC1P2, RIPPLY2,
STEAP1B, RP13-122B23.9, NUP210L, RP11-3J10.7, RAB27B, BEX1, ZNF805, FAM120AOS, APCDD1L, DNAJA2, ASAH2B, ARL4C, FLRT3, CENPBD1P, RSPO4, ASIC2, TMOD4, ICE2P1, UBE2V1, EAF1, QRFPR, EMB, RBBP8, GABRA5, IVL,
DPRXP1, ADAM19, STEAP1, PTBP3, KCNQ5, PRSS3, RPS26P43, TMED7, DNM1P38, FRMD4A, CNTNAP3B, RPL7AP65, ZNF394, OXGR1, TICAM2, TOMM5, CHRNG, FGF5, APOLD1, RAB38, ZFP36L1, PCDHA12, AC109631.1, ZNF878, FBXL21P

Transcription factor: ZNF614 (zinc finger protein 614)
